Organism: Homo sapiens
Source: Harmonizome dataset GO Biological Process Annotations
Set type: biological process
Association: gene-biological process associations from curated gene annotations
Measurement: association by literature curation

Genes (45):
ACSL6, ADORA1, AGTR2, AKT1, AKT2, ARG1, AVP, AVPR1A, CLTRN, CYP4A11, CYP4F2, DPYSL2, EDN1, ERFE, GRIK1, GRM7, HRH3, HTR6, IL1B, IL1RN, IRS2, LEP, MAP2K6, MAPK9, MIF,
NCOR1, NPY5R, OXT, P2RX4, P2RX7, PER2, PLA2G10, PLA2G6, PLA2R1, RAB3GAP1, REPIN1, SEPTIN2, SLC6A1, SNCA, SYK, THBS1, TNF, TNFRSF11A, TNFSF11, TRH

Set: regulation of organic acid transport
Any process that modulates the frequency, rate or extent of the directed movement of organic acids into, out of or within a cell, or between cells, by means of some agent such as a transporter or pore. (Gene Ontology, GO_0032890)
Link: http://amigo.geneontology.org/amigo/term/GO:0032890
